regulation of protein ubiquitination
Mus musculus, miEAA, miRPathDB GO Biological process mature

microRNAs (3):
mmu-miR-1a-3p, mmu-miR-206-3p, mmu-miR-222-3p
